# FAD-binding 8

Organism: Homo sapiens
Source: Harmonizome dataset InterPro Predicted Protein Domain Annotations
Set type: protein domain
Association: protein-protein domain associations by sequence similarity to domain signatures
Measurement: association by computational motif search

Genes (7):
- NOX4 (NADPH oxidase 4)
- NOX1 (NADPH oxidase 1)
- DUOX1 (dual oxidase 1)
- NOX5 (NADPH oxidase 5)
- CYBB (cytochrome b-245 beta chain)
- DUOX2 (dual oxidase 2)
- NOX3 (NADPH oxidase 3)

Link: https://www.ebi.ac.uk/interpro/entry/IPR013112
